MORCPR
Homo sapiens, Harmonizome dataset CCLE Cell Line Gene Expression Profiles

Set type: cell line
Association: gene-cell line associations by differential expression of gene across cell lines
Measurement: gene expression by microarray

High expression (304):
GABRD RCCD1 TMEM52 PRC1 HPYR1 ARPIN FNDC10 KNDC1 RGCC LOC100507217 TSACC ATP11A FLJ39080 HINT2 LINC00593 OAZ2 EPHX1 MESP1 LOC286190 ACOT13 ARHGEF16 CYP24A1 FBXO24 LEMD1 GAK
BSPRY NLGN3 FSTL4 SRXN1 DCST2 URB1 ZNF710 NKIRAS2 LMX1B TREML4 SULT1A2 MIR9-1HG TRMU HDDC3 ITPR1 SOX14 PLA2G4A VPS52 ARHGAP21 RGMA PKD1L2 FOXB1 HDGF FLT4 BEAN1
PRKCZ MRPL24 TCF25 JAKMIP3 MRPL14 TREML3P FGF21 PDE8A DVL1 KRTCAP3 PRAMEF11 NANOS2 TRAV24 KIAA0319 LOC100506813 LOC286083 MAFK ZNF592 IQCH ZDHHC11 RREB1 METTL25B CPLX2 C10orf95 RPL32P3
LBX1 AIFM2 MRAP VPS33B STKLD1 SPIRE2 TDP2 LOC648987 CHL1-AS2 PANX2 AARS1 TNFRSF18 XPR1 FANCC SELENOI FLJ20712 PIGO DRC4 R3HDM2 YBX2 SNUPN PCARE LINC00319 EML2 LHPP
C15orf61 PKN3 FGFRL1 FANCG RPP25L LYNX1 HEY1 NQO2 EPRS1 RAX LOC441025 KIAA1328 ZFYVE19 CBR3-AS1 CBLIF TMPRSS6 SP6 PDP1 JARID2-AS1 RPS20 PIGP ATF7 TRAV16 RACGAP1 NECAB3
PRDM16 ARIH1 MUC5B MORN1 UBE2T FOXO4 LAMB2P1 SMAD2 SPACA4 TAS1R2 RAB10 B3GALT4 NMRK1 CXorf58 CEACAM3 SIK2 ZNF609 STX1B F12 CAPN13 RS1 PDLIM3 IARS1 TMEM267 GTPBP2
CBLL2 FECH ARHGEF25 KCNU1 MYCBPAP EGF RHBG TMBIM6 ZFPM1 DUSP13B LGSN RBBP8NL CCDC121 RORC INTS11 TESC LOC100505515 FGF3 PRPF40B SPAG11B PTGR1 BRIX1 FRG2C DISP1 FGF19
POR PWWP2B TRIB3 GHITM TMIE FLOT1 PPM1M PYROXD1 ACAP3 C9orf40 NR4A2 LOC401442 PGAP6 CEL HTR5A PFKFB1 LOC645188 CT83 GJD4 DET1 CACNA1E SH3PXD2B GGH SFT2D3 FAM219B
KLHL25 ATP6V0A4 LOC100505938 ATP6V1E2 ANAPC16 FLJ32790 TBX6 POU6F1 TARS1 VSIG10L TMEM63B PCGF1 DEFB118 NOTUM TEX38 STOML2 FKBP6 RPP25 LOC100128653 PHF1 TESK1 KRT83 EXD3 SSU72 NMB
HOMER2 TNNT2 GAD1 C1orf159 AQP6 POLL GSG1L EIF1 FLJ31356 TREM2 GTF3C5 AKR1C2 LOC100128176 LOC100506082 PBOV1 FAAP20 SHTN1 SAXO4 PARP2 MLLT6 INTS14 CLN8 ETNPPL SIK1 C1RL
CRYBB3 LRIT1 SHARPIN CHAC1 NOTCH3 LYPD4 CFAP92 ABCG4 SPRN TIPE1 HMGB3 CDC14B TACR2 RFK KMT5C MRPS30 PLXND1 STPG2 SURF1 PAQR6 SLC29A4 LOC100505664 LMBR1L CRYBB1 NGRN
EGFL7 NOXA1 PEX10 NR4A1 CHST5 SAT1 SCAPER TRAPPC9 RAB25 SPEM1 NBR2 GPIHBP1 RPP38 HAPLN2 TUSC7 TULP2 MPP3 LINC00488 PROX1-AS1 TRAJ28 SEC11A CREM C19orf73 LYPLAL1 TPSD1
MARS1 TJP3 GNG13 KCNG2

Low expression (112):
CCDC22, VGLL4, DPP10, TYRO3P, TBCEL, ERICH1, OR2M4, PXDNL, ACTR10, USP14, NAA30, MIMS1, ZNF619, IBTK, DOP1A, CRTAM, RNMT, RFX4, CAPN14, ATG14, RNF38, GOSR2, ABCB4, CMKLR2, RNF25,
MAP3K7, MAPK1IP1L, NPIPB15, LYRM2, NME7, CDH11, PABPC1L, GSTO1, HEXA, SLIT2-IT1, MEX3B, IFT52, BFAR, RILPL2, TMEM35B, GNE, KRTAP3-2, INSIG2, HOOK2, VMA12, TAB3, SLC16A1, B3GALT5, LRRC19, LOC400940,
NNT, MEOX2, IFNA10, AP4S1, SEH1L, LOC100507140, SPATA4, CEP162, COPB1, PPP4R1, ZNF69, ZNF485, NUDT12, SAMTOR, RARS2, LOC100130548, RP2, VIL1, FAM187B, SYT4, TCEAL8, OXTR, AMBRA1, MRGPRX1, ZNF22,
RRAGA, PLPP7, TXNDC15, PIK3R1, DDX53, RIC1, ZNF655, FBXO25, PBRM1, RWDD2A, RGS7BP, CTTNBP2, DNAJC10, DCP1B, NAV3, LAMTOR3, SAMD15, ZNF22-AS1, BBS12, RMP64, MSL3, PABPC5, CXCL6, STK36, LOC100130815,
CERS5, CLTA, LSG1, UBE2J1, LOC100128554, ECHDC1, INPP1, AFG3L2, PPIP5K2, SLC25A46, CEP192, DIRAS2
